abnormal amacrine cell morphology
Mus musculus, Mouse Genome Informatics, Mammalian Phenotype annotations of single-gene genotypes

any structural anomaly of one of the three types of interneurons found in the inner nuclear layer of the mature retina; they integrate, modulate, and interpose a temporal domain in the visual message presented to the retinal ganglion cells, with which they synapse in the inner plexiform layer

Identifier: MP:0005240
Synonyms: abnormal amacrine neuron morphology
Parent terms: is a abnormal sensory neuron morphology; is a abnormal retina morphology
Child terms with annotated genes: amacrine cell degeneration (2); abnormal amacrine cell number (16); abnormal starburst amacrine cell morphology (1)

Genes whose perturbation gives this phenotype (14):
- Plxna2 (plexin A2): Plxna2<tm1Hfu>/Plxna2<tm1Hfu> PMID:24179230
- Stk38 (serine/threonine kinase 38): Stk38<em1Flca>/Stk38<em1Flca> PMID:30135513; Stk38<em2Flca>/Stk38<em2Flca> PMID:30135513
- Megf10 (multiple EGF-like-domains 10): Megf10<tm1a(KOMP)Jrs>/Megf10<tm1a(KOMP)Jrs> PMID:22407321; Megf10<tm1a(KOMP)Jrs>/Megf10<+> PMID:22407321
- Lamb2 (laminin, beta 2): Lamb2<tm1Jrs>/Lamb2<tm1Jrs> PMID:17711601
- Plxna4 (plexin A4): Plxna4<tm1Matl>/Plxna4<tm1Matl> PMID:21270798
- Stk38l (serine/threonine kinase 38 like): Stk38l<tm1b(KOMP)Wtsi>/Stk38l<tm1b(KOMP)Wtsi> PMID:30135513
- Dscaml1 (DS cell adhesion molecule like 1): Dscaml1<Gt(CC0772)Wtsi>/Dscaml1<Gt(CC0772)Wtsi> PMID:19945391
- Neurod1 (neurogenic differentiation 1): Neurod1<tm1Jle>/Neurod1<tm1Jle> PMID:9834183
- Lamc3 (laminin gamma 3): Lamc3<tm1.1Wjbr>/Lamc3<tm1.1Wjbr> PMID:17711601
- Dscam (DS cell adhesion molecule): Dscam<del17>/Dscam<del17> PMID:18216855; Dscam<2J>/Dscam<2J> PMID:20715164; Dscam<tm1.1Pfu>/Dscam<tm1.1Pfu> PMID:22063212; 1 more
- Sema6a (sema domain, transmembrane domain (TM), and cytoplasmic domain, (semaphorin) 6A): Sema6a<Gt(KST069)Byg>/Sema6a<Gt(KST069)Byg> PMID:21270798
- Rs1 (retinoschisis (X-linked, juvenile) 1 (human)): Rs1<tmgc1>/Rs1<tmgc1>
- Atoh7 (atonal bHLH transcription factor 7): Atoh7<tm1Gla>/Atoh7<tm1Gla> PMID:11493566
- Fat3 (FAT atypical cadherin 3): Fat3<tm1.2Good>/Fat3<tm1.2Good> PMID:21903076

Further genes annotated to more specific terms (16):
- Gdf11 (growth differentiation factor 11)
- Barhl2 (BarH like homeobox 2)
- Pou4f2 (POU domain, class 4, transcription factor 2)
- Slc25a46 (solute carrier family 25, member 46)
- Rorb (RAR-related orphan receptor beta)
- Agtpbp1 (ATP/GTP binding protein 1)
- Bhlhe22 (basic helix-loop-helix family, member e22)
- Amigo2 (adhesion molecule with Ig like domain 2)
- Ptf1a (pancreas specific transcription factor, 1a)
- Asic3 (acid-sensing ion channel 3)
- Ntrk2 (neurotrophic tyrosine kinase, receptor, type 2)
- Cdkn1b (cyclin dependent kinase inhibitor 1B)
- Epor (erythropoietin receptor)
- Prdm13 (PR domain containing 13)
- Aifm1 (apoptosis-inducing factor, mitochondrion-associated 1)
- Foxn4 (forkhead box N4)
